# STK16-IN-1

Organism: Homo sapiens
Source: DGIdb

Targets (4):
- MTOR (mechanistic target of rapamycin kinase): inhibitor; GuideToPharmacology
- PIK3CD (phosphatidylinositol-4,5-bisphosphate 3-kinase catalytic subunit delta): inhibitor; GuideToPharmacology
- PIK3CG (phosphatidylinositol-4,5-bisphosphate 3-kinase catalytic subunit gamma): inhibitor; GuideToPharmacology
- STK16 (serine/threonine kinase 16): inhibitor; GuideToPharmacology
